# ZFP30 (ZFP30 zinc finger protein)

Organism: Homo sapiens
Source: ChEA3 tissue library, muscle
Content: genes co-expressed with the factor in samples of this tissue

Co-expressed genes (300):
ERCC6L2, MGA, ZNF644, ZNF484, DMXL1, BRWD1, ZNF790, CHD9, ZNF510, ZNF417, ZBTB37, CEP97, MYO9A, ARFGEF1, CEP192, ZNF81, ZNF573, LCORL, LTN1, MLH3, ATAD2B, PPP6R3, GDAP2, ZNF148, USP37,
BMPR1A, CENPC, ZNF805, POLK, ZNF543, RSBN1L, ZNF264, ZNF283, PGGT1B, ZNF638, FANCM, NPAT, AFG2A, CPLANE1, ALMS1, CEP295, ANKRD36C, ZNF776, ANKRD36, ZNF568, XIAP, ANKRD36B, SEPSECS, BIRC6, ESCO1,
BDP1, PIKFYVE, ZNF606, NEK1, PHIP, RANBP2, SLC60A2, ZFP14, ZNF546, VCPIP1, RICTOR, CCDC66, LRP6, ZBTB35, USP34, ZNF44, TOR1AIP2, ZNF780B, VPS8, HOOK3, SENP6, PIK3C3, TRIP11, LRIG2, RP11-1023L17.1,
ATM, HELZ, ZRANB3, ZNF227, SENP5, SENP7, ZNF548, MKLN1, INTS2, TRPM7, MIGA1, FERRY3, ZNF451, ZNF569, ZNF808, ZNF525, DCUN1D1, KANSL1L, DOP1A, GAPVD1, ZNF782, ATRX, RBM12B, APC, GPATCH2L,
ZNF529, MAP3K2, ICE2, ERBIN, ZFX, ZBED6, ZNF766, ZNF721, BAZ2B, ZNF121, PEX13, LCOR, ANKRD26, ARHGAP5, ZNF234, VPS13C, VPS54, NBEAL1, ZNF615, ZNF197, ZNF772, ZNF544, TOGARAM1, ZNF639, ZNF791,
DDX6, SNX13, SCLT1, PHF3, ZNF844, PCF11, CEP57L1, AKAP9, ZNF250, MRPL42, ANGEL2, SCAF8, LNPEP, ZNF292, ARID4B, SCAF11, AGO3, ZFYVE16, MED13, ZZZ3, ZNF594, ZMYM4, ZNF84, NHLRC2, TBC1D31,
ZNF141, TRIM13, PTAR1, DENND4C, KDM5A, RP11-176H8.1, RAPGEF6, PHC3, ZNF426, KIF27, CRYBG3, UBR5, CEP350, RALGAPA1, CEP44, NOL9, MTREX, ARHGEF12, MPHOSPH9, CRNKL1, CEP85L, AHCTF1, N4BP2L2, ZNF559, SPG11,
FOXN2, MTX3, CAMSAP2, RTTN, THADA, NAA25, RRP8, LONP2, RP11-124L9.1, MORC3, ZNF557, ZNF268, ZNF669, CACUL1, SETX, POMK, PIK3R4, PIAS2, ZNF280D, SHPRH, WRN, SUGT1, ZNF189, ZNF605, WDR33,
ZNF570, RBM41, RP11-454F8.2, HEATR5B, CREBRF, MFN1, APLF, DENND6A, XRN1, FBXO38, RBM15, TLK2, TAOK1, SCAI, CHD6, FAM135A, CRPPA, CPSF2, MTPAP, ZDHHC21, LNPK, ELK4, ZNF566, RB1CC1, UBR1,
ZNF43, SPAST, ZNF407, HMBOX1, FNIP1, THAP5, BARD1, BTBD7, CDK13, CTD-2245F17.3, ERCC4, CTD-2026D20.3, SWT1, ATR, ZNF254, GPALPP1, ZNF431, CTDSPL2, EDRF1, CARF, BCLAF3, CREB1, RELCH, ZNF649, RP11-9J18.1,
CLOCK, ZNF441, TYW5, PTBP2, FBXL4, ZNF440, KRIT1, TULP4, ANKAR, FBXL20, TTC21B, CHM, RBAK, ZNF460, SMU1, PDS5B, PIK3CA, TADA2A, BLTP1, TMEM161B, WDR7, RAB3GAP2, TRDMT1, LIN7C, SUZ12P1,
PRMT9, SETD2, CDKAL1, ORC2, TET2, RO60, ZNF527, SMAD4, HCFC2, MAP4K3, SRBD1, ZNF624, LRBA, MDM4, OTULIN, HYCC2, ZNF814, WAPL, VIRMA, MAPKAPK5, TTBK2, ABRAXAS1, TBL1XR1, ZNF614, ZNF507
